# clathrin vesicle coat

Organism: Xenopus tropicalis
Source: Gene Ontology annotations
Aspect: cellular component
Evidence codes: IBA biological aspect of ancestor

A clathrin coat found on a vesicle.

Genes annotated directly: part of, IBA (7):
- necap2 (NECAP endocytosis associated 2)
- epn2 (epsin2)
- cltb (clathrin, light chain B)
- clint1 (clathrin interactor 1)
- epn3 (epsin 3)
- necap1 (NECAP endocytosis associated 1)
- clta (clathrin light chain A)

Further genes annotated to more specific terms (19):
aftph, ap1b1, ap1g1, ap1g2, ap1m1, ap1m2, ap1s1, ap1s2, ap1s3, ap2a1, ap2a2, ap2b1, ap2m1, ap2s1, cltc, cltcl1, slc18a3, ston1, synrg

Identifier: GO:0030125
Parent terms: is a clathrin coat; is a vesicle coat; part of clathrin-coated vesicle membrane
Child terms with annotated genes: clathrin coat of endocytic vesicle (7); clathrin coat of trans-Golgi network vesicle (16)
